Organism: Homo sapiens
Source: Enrichr library Orphanet Augmented 2021
Set type: genes associated with a disease
Resource: http://www.orphadata.org/

Genes (101):
AC064850, AC090945, ACACA, AFG2A, AHI1, AKR7A2P1, ALMS1, ANAPC1, ANKRD17, ANKRD36, ARHGAP11B, ARR3, BICD1, BIRC6, CAMSAP1, CCDC171, CIT, CKAP5, CLASP2, CLDN20, CMSS1, DEFB119, DNM1P51, DYNC1H1, ELOA2,
ELOA3P, FAM161A, FRMD5, GJA1P1, GNRHR, GPR179, GPR75, HACE1, HERC2, HUWE1, IMPG1, IPO9, KCNV2, KLHL11, LHX4, LRIT1, LRP8, MCM8, MDN1, MEGF11, MGA, MINAR1, MSH6, MTCL1, MTOR,
MYO9A, NAA25, NBPF20, NF1, NPVF, NR2E3, NSD2, NUP155, OPN1LW, PARGP1, PCDH15, PDC, PDE6A, PDE6C, POFUT3, POLR1A, POLR3A, POMK, PRKDC, QSER1, RALGAPA1P1, RBM12B, RBM28, RBP3, RHO,
RIF1, RPGRIP1L, RRH, RTTN, SACS, SHPRH, SLFNL1, STXBP5L, TAS2R13, TAS2R19, TAS2R3, TAS2R30, TAS2R31, TAS2R50, TASOR2, TSEN2, TULP1, URB1, USH2A, UTP20, XRCC2, YEATS2, ZGRF1, ZNF221, ZNF460,
ZNF594

Set: Cone dystrophy with supernormal rod response ORPHA:209932
